Organism: Rattus norvegicus
Source: Gene Ontology annotations
Aspect: biological process
Evidence codes: IBA biological aspect of ancestor; ISO sequence orthology

Genes annotated directly (2):
- Tfr2 (transferrin receptor 2): involved in, IBA; ISO
- Tfrc (transferrin receptor): involved in, IBA

GO term: endocytic iron import into cell
Uptake of iron into a cell via binding to an extracellular receptor, which is internalized by endocytosis.
Identifier: GO:0140298
Synonyms: iron import into cell by endocytosis
Parent terms: is a receptor-mediated endocytosis; is a iron import into cell
